Organism: Homo sapiens
Source: miEAA, miRTarBase mature

microRNAs (33):
hsa-miR-1273h-5p hsa-miR-1291 hsa-miR-149-3p hsa-miR-30b-3p hsa-miR-3192-5p hsa-miR-3689a-3p hsa-miR-3689b-3p hsa-miR-3689c hsa-miR-4271 hsa-miR-4292 hsa-miR-4533 hsa-miR-4716-3p hsa-miR-4725-3p hsa-miR-4728-5p hsa-miR-4747-5p hsa-miR-4779 hsa-miR-5008-5p hsa-miR-5196-5p hsa-miR-548ad-3p hsa-miR-625-5p hsa-miR-6775-3p hsa-miR-6779-5p hsa-miR-6780a-5p hsa-miR-6780b-5p hsa-miR-6785-5p
hsa-miR-6791-5p hsa-miR-6794-5p hsa-miR-6799-5p hsa-miR-6883-5p hsa-miR-7106-5p hsa-miR-765 hsa-miR-8080 hsa-miR-8485

microRNA set: IQSEC3
